# regulation of cell-cell adhesion

Organism: Homo sapiens
Source: Harmonizome dataset GO Biological Process Annotations 2023
Set type: biological process
Association: gene-biological process associations from curated gene annotations
Measurement: association by literature curation

Any process that modulates the frequency, rate or extent of attachment of a cell to another cell. (Gene Ontology, GO_0022407)

Genes (44):
- SPINT2 (serine peptidase inhibitor, Kunitz type 2)
- GTPBP4 (GTP binding protein 4)
- EPHA7 (EPH receptor A7)
- NF2 (NF2, moesin-ezrin-radixin like (MERLIN) tumor suppressor)
- PTK2 (protein tyrosine kinase 2)
- FSTL3 (follistatin like 3)
- PODXL (podocalyxin like)
- FUT4 (fucosyltransferase 4)
- CITED2 (Cbp/p300 interacting transactivator with ED-rich tail 2)
- PLPP3 (phospholipid phosphatase 3)
- JAG1 (jagged canonical Notch ligand 1)
- TENM3 (teneurin transmembrane protein 3)
- CEACAM1 (CEA cell adhesion molecule 1)
- PTPRG (protein tyrosine phosphatase receptor type G)
- NODAL (nodal growth differentiation factor)
- SRC (SRC proto-oncogene, non-receptor tyrosine kinase)
- TGFB1 (transforming growth factor beta 1)
- MDGA1 (MAM domain containing glycosylphosphatidylinositol anchor 1)
- FUT7 (fucosyltransferase 7)
- MEGF10 (multiple EGF like domains 10)
- DPP4 (dipeptidyl peptidase 4)
- CELSR2 (cadherin EGF LAG seven-pass G-type receptor 2)
- CD47 (CD47 molecule)
- SMAD7 (SMAD family member 7)
- ADA (adenosine deaminase)
- FLOT2 (flotillin 2)
- EPHB3 (EPH receptor B3)
- EFNA5 (ephrin A5)
- FERMT3 (FERM domain containing kindlin 3)
- WNT1 (Wnt family member 1)
- FUT9 (fucosyltransferase 9)
- SF3B4 (splicing factor 3b subunit 4)
- MAGI1 (membrane associated guanylate kinase, WW and PDZ domain containing 1)
- MUC21 (mucin 21, cell surface associated)
- B4GALNT2 (beta-1,4-N-acetyl-galactosaminyltransferase 2 (SID blood group))
- SIRPG (signal regulatory protein gamma)
- ADAM8 (ADAM metallopeptidase domain 8)
- FUT3 (fucosyltransferase 3 (Lewis blood group))
- MINK1 (misshapen like kinase 1)
- PKHD1 (PKHD1 ciliary IPT domain containing fibrocystin/polyductin)
- PTPRR (protein tyrosine phosphatase receptor type R)
- RNASE10 (ribonuclease A family member 10 (inactive))
- ZDHHC2 (zDHHC palmitoyltransferase 2)
- CDH1 (cadherin 1)

Link: http://amigo.geneontology.org/amigo/term/GO_0022407
